microRNA set: UGAGGCG
Species: Homo sapiens
Database: miEAA, miRBase Seed family mature

microRNAs (1):
hsa-miR-6765-5p
